Organism: Homo sapiens
Source: Harmonizome
Disease- or phenotype-causing gene mutations for heritable human diseases or phenotypes curated from biomedical publications

FAM50A (mental retardation syndrome, x-linked, armfield type)
SLI1 (specific language impairment qtl, 1)
FBXO31 (?mental retardation, autosomal recessive 45)
CLIC5 (?deafness, autosomal recessive 103)
CX3CR1 ({rapid progression to aids from hiv1 infection})
ODAD1 (ciliary dyskinesia, primary, 20)
NLGN4X (mental retardation, x-linked)
ELAVL4 (neuropathy, paraneoplastic sensory)
MPO ({lung cancer, protection against, in smokers})
JAG1 (deafness, congenital heart defects, and posterior embryotoxon)
APOE (alzheimer disease-2)
STAT1 (immunodeficiency 31c, autosomal dominant)
IHPS3 (pyloric stenosis, infantile hypertrophic, 3)
PHC1 (?microcephaly 11, primary, autosomal recessive)
PJVK (deafness, autosomal recessive 59)
PTHLH (humoral hypercalcemia of malignancy)
RHD ([rh-negative blood type])
ALDH2 ({esophageal cancer, alcohol-related, susceptibility to})
PDCD1 ({multiple sclerosis, disease progression, modifier of})
ERMAP ([blood group, radin])
LZTR1 ({schwannomatosis-2, susceptibility to})
EPX (eosinophil peroxidase deficiency)
RCM2 (cardiomyopathy, familial restrictive, 2)
AGL (glycogen storage disease iiib)
CHD7 (hypogonadotropic hypogonadism 5 with or without anosmia)
CRYBA1 (cataract 10, multiple types)
IL10RA (inflammatory bowel disease 28, early onset, autosomal recessive)
SMARCAL1 (schimke immunoosseous dysplasia; Schimke immuno-osseous dysplasia (SIOD) is a multisystem disorder characterized by spondyloepiphyseal dysplasia and disproportionate short stature, facial dysmorphism, T-cell immunodeficiency, and glomerulonephritis with nephrotic syndrome. (Orphanet Rare Disease Ontology, Orphanet_1830))
MYBPC3 (cardiomyopathy, dilated, 1mm)
KAZA1 ({kala-azar, susceptibility to, 1})

Collection: OMIM Gene-Disease Associations
